Organism: Gallus gallus
Source: miEAA, GO Annotations indirect mature

microRNAs (1):
- gga-miR-221-3p

microRNA set: interstitial matrix (GO:0005614)
